Ubiquitin e2 enzyme variants (UEV)
Drosophila melanogaster, FlyBase gene groups

Identifier: FBgg0000143
Parent terms: subgroup of Pseudoenzymes (PSENZ)

Members (5):
CG16894, morgue, peo, TSG101, Uev1A
